microRNA set: negative regulation of vascular permeability (GO:0043116)
Species: Mus musculus
Database: miEAA, GO Annotations indirect mature

microRNAs (56):
mmu-miR-1192, mmu-miR-125b-2-3p, mmu-miR-129-5p, mmu-miR-1298-5p, mmu-miR-155-5p, mmu-miR-15a-5p, mmu-miR-17-5p, mmu-miR-181a-5p, mmu-miR-1897-5p, mmu-miR-190a-5p, mmu-miR-1952, mmu-miR-223-3p, mmu-miR-224-5p, mmu-miR-26a-5p, mmu-miR-28b, mmu-miR-28c, mmu-miR-297a-5p, mmu-miR-301b-3p, mmu-miR-3057-5p, mmu-miR-30e-5p, mmu-miR-329-3p, mmu-miR-344d-3p, mmu-miR-344e-3p, mmu-miR-3473c, mmu-miR-362-3p,
mmu-miR-362-5p, mmu-miR-369-3p, mmu-miR-374b-5p, mmu-miR-374c-5p, mmu-miR-3971, mmu-miR-410-3p, mmu-miR-425-5p, mmu-miR-466d-5p, mmu-miR-466f, mmu-miR-466f-5p, mmu-miR-466h-5p, mmu-miR-466i-3p, mmu-miR-466i-5p, mmu-miR-466j, mmu-miR-466k, mmu-miR-466l-5p, mmu-miR-466m-5p, mmu-miR-466n-5p, mmu-miR-467e-5p, mmu-miR-467h, mmu-miR-495-3p, mmu-miR-511-3p, mmu-miR-5130, mmu-miR-532-3p, mmu-miR-541-5p,
mmu-miR-669m-5p, mmu-miR-670-5p, mmu-miR-677-5p, mmu-miR-758-3p, mmu-miR-760-5p, mmu-miR-7b-5p
